Disease: Cystic fibrosis related diabetes
Species: Homo sapiens
Database: DisGeNET, all sources
UMLS: C2242728
Class: Disease or Syndrome

Score below 0.1, mostly text-mined (8):
CFTR GCG GIP GNAO1 HLA-DQB1 HLA-DQB2 HMGB1 IL1B
